Organism: Rattus norvegicus
Source: Rat Genome Database disease ontology annotations
Evidence codes: IEP expression pattern; IMP mutant phenotype; ISO sequence orthology

Genes annotated directly (9):
- S100a1 (S100 calcium binding protein A1): ISO from CTD PMID:12186470
- Tnc (tenascin C): ISO PMID:19589197
- Ccl2 (C-C motif chemokine ligand 2): IEP PMID:19401162
- S100a6 (S100 calcium binding protein A6): ISO from CTD PMID:12186470
- Plat (plasminogen activator, tissue type): ISO from CTD PMID:19057314
- Ryr1 (ryanodine receptor 1): ISO PMID:21503806
- Hmox1 (heme oxygenase 1): IMP PMID:19686725; ISO PMID:14657544 | treatment, ISO PMID:21654696
- S100a4 (S100 calcium-binding protein A4): ISO from CTD PMID:12186470
- S100b (S100 calcium binding protein B): ISO from CTD PMID:12186470

Disease: intracranial vasospasm
Constriction of arteries in the SKULL due to sudden, sharp, and often persistent smooth muscle contraction in blood vessels. Intracranial vasospasm results in reduced vessel lumen caliber, restricted blood flow to the brain, and BRAIN ISCHEMIA that may lead to hypoxic-ischemic brain injury (HYPOXIA-ISCHEMIA, BRAIN).
Identifier: DOID:13100
Synonyms: cerebral angiospasm; cerebral angiospasms; Cerebral Artery Spasm; Cerebral Artery Spasms; Cerebral Vasospasm; Cerebral Vasospasms
Parent terms: is a cerebrovascular disease
